BICC1 (Homo sapiens): relations recorded in curated interaction databases

BICC1 interacts with ANKS3 (BioGRID) [PMID 33961781]; CAPZA2 (IntAct/BioGRID) [PMID 26496610]; CELF1 (BioGRID) [PMID 29395067]; CSDE1 (BioGRID) [PMID 29395067]; DAZL (BioGRID) [PMID 29395067]; EIF4ENIF1 (BioGRID) [PMID 29395067]; FAM120C (BioGRID) [PMID 29395067]; GABARAP (IntAct) [PMID 37219487]; GABARAPL2 (IntAct) [PMID 37219487]; NEK7 (IntAct/BioGRID) [PMID 32707033]; NUP35 (BioGRID) [PMID 32344865]; PRRC2A (BioGRID) [PMID 29395067]; PUM1 (BioGRID) [PMID 29395067]; R3HDM2 (BioGRID) [PMID 29395067]; RBM47 (BioGRID) [PMID 29395067]; RBMS1 (BioGRID) [PMID 29395067]; TFG (IntAct/BioGRID) [PMID 26496610]; UBAP2L (BioGRID) [PMID 29395067]; VIRMA (BioGRID) [PMID 29507755]; YTHDF3 (BioGRID) [PMID 29395067]; YWHAG (IntAct/BioGRID) [PMID 36931259]; YWHAH (IntAct/BioGRID) [PMID 36931259]; YWHAQ (IntAct/BioGRID) [PMID 36931259].